regulation of amyloid-beta formation (GO:1902003)
Mus musculus, miEAA, GO Annotations indirect mature

microRNAs (2):
mmu-miR-362-5p, mmu-miR-301b-3p
